Relations of Homo sapiens BEST2 in curated interaction databases, through Pathway Commons

BEST2 interacts with CLDN10 (IntAct/BioGRID) [PMID 32296183]; COMT (IntAct/BioGRID) [PMID 32296183]; CYB561 (IntAct/BioGRID) [PMID 32296183]; DNAJC30 (IntAct/BioGRID) [PMID 32296183]; EFNA5 (IntAct/BioGRID) [PMID 32296183]; FXYD3 (IntAct/BioGRID) [PMID 32296183]; GPR25 (IntAct/BioGRID) [PMID 32296183]; MALL (IntAct/BioGRID) [PMID 32296183]; MFSD5 (IntAct/BioGRID) [PMID 32296183]; PNLIPRP1 (IntAct/BioGRID) [PMID 32296183]; RFT1 (IntAct/BioGRID) [PMID 32296183]; SLC66A2 (IntAct/BioGRID) [PMID 32296183]; TMEM128 (IntAct/BioGRID) [PMID 32296183]; TMEM60 (IntAct/BioGRID) [PMID 32296183]; UNC93B1 (IntAct/BioGRID) [PMID 32296183]; UPK1B (IntAct/BioGRID) [PMID 32296183].